Response of EIF2AK1 (HRI) to heme deficiency
Homo sapiens, Harmonizome dataset Reactome Pathways 2024

Link: https://reactome.org/PathwayBrowser/#/R-HSA-9648895
Set type: pathway
Association: protein-pathway associations from curated pathways
Measurement: association by literature curation

Genes (15):
- ASNS (asparagine synthetase (glutamine-hydrolyzing))
- ATF3 (activating transcription factor 3)
- ATF4 (activating transcription factor 4)
- ATF5 (activating transcription factor 5)
- CEBPB (CCAAT enhancer binding protein beta)
- CEBPG (CCAAT enhancer binding protein gamma)
- CHAC1 (ChaC glutathione specific gamma-glutamylcyclotransferase 1)
- DDIT3 (DNA damage inducible transcript 3)
- EIF2AK1 (eukaryotic translation initiation factor 2 alpha kinase 1)
- EIF2S1 (eukaryotic translation initiation factor 2 subunit alpha)
- EIF2S2 (eukaryotic translation initiation factor 2 subunit beta)
- EIF2S3 (eukaryotic translation initiation factor 2 subunit gamma)
- GRB10 (growth factor receptor bound protein 10)
- PPP1R15A (protein phosphatase 1 regulatory subunit 15A)
- TRIB3 (tribbles pseudokinase 3)
